Organism: Bos taurus
Source: Gene Ontology annotations
Aspect: molecular function
Evidence codes: IEA electronic annotation; ISS sequence or structural similarity

Genes annotated directly (1):
- SLC38A7 (solute carrier family 38 member 7): enables, ISS; IEA

GO term: L-glutamine:sodium symporter activity
Enables the transfer of a solute or solutes from one side of a membrane to the other according to the reaction: L-glutamine(out) + Na+(out) = L-glutamine(in) + Na+(in).
Identifier: GO:0140902
Synonyms: glutamine:sodium symporter activity; sodium:glutamine symporter activity; sodium:L-glutamine symporter activity
Parent terms: is a neutral L-amino acid:sodium symporter activity; is a L-glutamine transmembrane transporter activity; is a alanine:sodium symporter activity
